# dendrite

Organism: Homo sapiens
Source: Gene Ontology annotations
Aspect: cellular component
Evidence codes: IBA biological aspect of ancestor; IDA direct assay; IEA electronic annotation; IGI genetic interaction; ISS sequence or structural similarity; NAS non-traceable author statement; TAS traceable author statement

A neuron projection that has a short, tapering, morphology. Dendrites receive and integrate signals from other neurons or from sensory stimuli, and conduct nerve impulses towards the axon or the cell body. In most neurons, the impulse is conveyed from dendrites to axon via the cell body, but in some types of unipolar neuron, the impulse does not travel via the cell body.

Genes annotated directly (78):
- MARK1 (microtubule affinity regulating kinase 1): located in, IDA PMID:23666762; IEA
- GABRD (gamma-aminobutyric acid type A receptor subunit delta): part of, IEA
- RPS6 (ribosomal protein S6): located in, IDA (part of neuroblast (sensu Vertebrata)) PMID:15121898
- PRNP (prion protein (Kanno blood group)): colocalizes with, IEA | is active in, IDA PMID:24012003
- FZD4 (frizzled class receptor 4): located in, ISS (part of hippocampal neuron); IEA
- STAU1 (staufen double-stranded RNA binding protein 1): located in, IDA (part of neuroblast (sensu Vertebrata)) PMID:15121898
- HTT (huntingtin): is active in, IBA | located in, IDA PMID:7748555
- APP (amyloid beta precursor protein): is active in, IDA PMID:24012003
- MAP1B (microtubule associated protein 1B): is active in, IBA | located in, ISS (part of Purkinje cell; part of Purkinje cell layer of cerebellar cortex); ISS (part of CA4 field of hippocampus; part of hippocampal pyramidal neuron; part of CA1 field of hippocampus; part of hippocampal pyramidal neuron; part of CA2 field of hippocampus); IEA
- GRM5 (glutamate metabotropic receptor 5): is active in, IDA PMID:24012003 | located in, IEA
- CD2AP (CD2 associated protein): located in, IEA; ISS (part of primary neuron (sensu Teleostei)) PMID:32552912
- MARK2 (microtubule affinity regulating kinase 2): located in, IDA PMID:23666762; IEA
- SLC8A2 (solute carrier family 8 member A2): located in, ISS (part of trigeminal ganglion; part of neuron); IEA
- ATXN10 (ataxin 10): is active in, IBA | located in, IDA PMID:15201271
- MARK3 (microtubule affinity regulating kinase 3): located in, IDA PMID:23666762; IEA
- MAP1A (microtubule associated protein 1A): is active in, IBA | located in, ISS (part of spinal cord mantle layer; existence overlaps spinal cord development); ISS (part of Purkinje cell; part of Purkinje cell layer of cerebellar cortex); IEA
- GRIA1 (glutamate ionotropic receptor AMPA type subunit 1): located in, ISS (part of hippocampal neuron); ISS; IEA
- TMEM222 (transmembrane protein 222): located in, IDA PMID:33824500; IEA
- FYN (FYN proto-oncogene, Src family tyrosine kinase): is active in, IDA PMID:24012003; IEA | located in, ISS (part of hippocampal pyramidal neuron); IEA
- GRIN1 (glutamate ionotropic receptor NMDA type subunit 1): located in, IDA PMID:10749211; IEA
- RAB27A (RAB27A, member RAS oncogene family): located in, IDA PMID:11266474
- DBN1 (drebrin 1): located in, NAS PMID:12009525; IDA (part of cerebellum) PMID:8838578; IEA
- RUFY3 (RUN and FYVE domain containing 3): is active in, IBA | located in, ISS
- NLGN4X (neuroligin 4 X-linked): located in, IDA PMID:19726642; IDA PMID:37865312; IEA
- OPA1 (OPA1 mitochondrial dynamin like GTPase): located in, IEA; ISS PMID:11847212
- BAG2 (BAG cochaperone 2): located in, IEA; ISS (part of hippocampal neuron) PMID:19228967
- GPR179 (G protein-coupled receptor 179): is active in, IDA PMID:24084093 | located in, IEA
- SKOR1 (SKI family transcriptional corepressor 1): located in, IDA (part of Purkinje cell) PMID:17292623
- GRM7 (glutamate metabotropic receptor 7): located in, IDA PMID:9630572
- KCNE3 (potassium voltage-gated channel subfamily E regulatory subunit 3): located in, IDA PMID:12954870; IEA
- MAP1S (microtubule associated protein 1S): is active in, IBA | located in, IEA; ISS PMID:15528209
- ALS2 (alsin Rho guanine nucleotide exchange factor ALS2): is active in, IBA | located in, IDA PMID:15371724; IEA
- RAB5A (RAB5A, member RAS oncogene family): is active in, IBA | located in, ISS (part of hippocampal neuron)
- LRRK2 (leucine rich repeat kinase 2): is active in, IBA | located in, IDA PMID:17120249; ISS; IEA
- SLC8A3 (solute carrier family 8 member A3): located in, ISS (part of trigeminal ganglion; part of neuron); IEA
- TMEM266 (transmembrane protein 266): is active in, IBA | located in, IDA PMID:25165868; IEA
- SLC8A1 (solute carrier family 8 member A1): located in, ISS (part of trigeminal ganglion; part of neuron)
- NLGN1 (neuroligin 1): located in, ISS; ISS (part of neuron); IEA
- CALB1 (calbindin 1): is active in, IBA | located in, IDA (part of dentate gyrus of hippocampal formation) PMID:22796338; IEA
- GCHFR (GTP cyclohydrolase I feedback regulator): located in, IDA PMID:16778797
- MARK4 (microtubule affinity regulating kinase 4): located in, IDA PMID:23666762; IEA
- TRAPPC4 (trafficking protein particle complex subunit 4): located in, IEA; ISS PMID:11018053
- C4A (complement C4A (Chido/Rodgers blood group)): located in, IDA PMID:26814963; IEA
- KCNC3 (potassium voltage-gated channel subfamily C member 3): located in, IDA PMID:21479265; IEA
- PRKAA2 (protein kinase AMP-activated catalytic subunit alpha 2): located in, ISS (part of hippocampal neuron); IEA
- PRKAA1 (protein kinase AMP-activated catalytic subunit alpha 1): located in, ISS (part of hippocampal neuron); IEA
- GSK3B (glycogen synthase kinase 3 beta): is active in, IBA | located in, ISS
- INSR (insulin receptor): colocalizes with, ISS (part of hippocampal neuron) PMID:19406747
- DYRK1A (dual specificity tyrosine phosphorylation regulated kinase 1A): located in, ISS (part of neuron; part of CA1 field of hippocampus)
- ACAD9 (acyl-CoA dehydrogenase family member 9): located in, IDA PMID:21237683
- MAGI2 (membrane associated guanylate kinase, WW and PDZ domain containing 2): is active in, IBA | located in, ISS
- TRIM9 (tripartite motif containing 9): located in, IDA PMID:20085810; IEA
- APOE (apolipoprotein E): located in, NAS PMID:8083695
- CDKL5 (cyclin dependent kinase like 5): is active in, ISS (part of glutamatergic neuron)
- MAPT (microtubule associated protein tau): located in, IDA PMID:23666762; IDA (part of Ammon's horn) PMID:25620700; IEA
- WFS1 (wolframin ER transmembrane glycoprotein): located in, ISS PMID:11181571
- BIN1 (bridging integrator 1): located in, ISS (part of primary neuron (sensu Teleostei)) PMID:32552912
- RPL28 (ribosomal protein L28): located in, IDA (part of neuroblast (sensu Vertebrata)) PMID:15121898
- MLPH (melanophilin): located in, IDA (part of melanocyte) PMID:15357836
- TUBB3 (tubulin beta 3 class III): located in, ISS (part of hippocampal neuron); IEA
- DNER (delta/notch like EGF repeat containing): located in, IDA PMID:11950833; IEA
- C9orf72 (C9orf72-SMCR8 complex subunit): located in, IDA PMID:26174152; IEA
- CNTNAP2 (contactin associated protein 2): located in, NAS PMID:10624965; IEA
- SLC32A1 (solute carrier family 32 member 1): located in, IDA PMID:12115694
- GRIA2 (glutamate ionotropic receptor AMPA type subunit 2): located in, ISS (part of hippocampal neuron); ISS (part of pyramidal neuron; part of CA1 field of hippocampus)
- MAGEE1 (MAGE family member E1): located in, IEA; ISS PMID:14623885
- ABL1 (ABL proto-oncogene 1, non-receptor tyrosine kinase): located in, ISS (part of hippocampal neuron); IEA
- SACS (sacsin molecular chaperone): located in, TAS PMID:19208651
- SLITRK2 (SLIT and NTRK like family member 2): located in, IDA PMID:35840571; IEA
- SLC4A8 (solute carrier family 4 member 8): located in, IDA (part of hippocampal formation) PMID:17715183
- EPHA5 (EPH receptor A5): is active in, IBA | located in, IDA PMID:10375373; IDA PMID:9191074; IEA
- NF1 (neurofibromin 1): located in, IDA PMID:1550670
- SLC1A1 (solute carrier family 1 member 1): is active in, IEA | located in, ISS (part of striatum; part of neuron)
- PSEN1 (presenilin 1): is active in, IDA PMID:24012003 | located in, IEA
- SHANK1 (SH3 and multiple ankyrin repeat domains 1): located in, NAS PMID:10551867; IEA
- RIN3 (Ras and Rab interactor 3): located in, IEA; ISS (part of basal forebrain; part of cholinergic neuron) PMID:32552912
- GPHN (gephyrin): is active in, IBA | located in, IDA PMID:26613940; IEA
- AZIN2 (antizyme inhibitor 2): located in, IDA PMID:19832840; IEA

Genes annotated directly: is active in, IBA | located in, ISS; IEA (15):
- ADGRB1 (adhesion G protein-coupled receptor B1)
- KCNA1 (potassium voltage-gated channel subfamily A member 1)
- NSG1 (neuronal vesicle trafficking associated 1)
- CRIPT (CXXC repeat containing interactor of PDZ3 domain)
- NCDN (neurochondrin)
- CNIH2 (cornichon family AMPA receptor auxiliary protein 2)
- EPHA4 (EPH receptor A4)
- KCNB2 (potassium voltage-gated channel subfamily B member 2)
- STRN3 (striatin 3)
- NSG2 (neuronal vesicle trafficking associated 2)
- VSTM5 (V-set and transmembrane domain containing 5)
- EPHB2 (EPH receptor B2)
- KNDC1 (kinase non-catalytic C-lobe domain containing 1)
- KCNA2 (potassium voltage-gated channel subfamily A member 2)
- SARM1 (sterile alpha and TIR motif containing 1)

Genes annotated directly: located in, IEA (224):
ADAM10, ADCY10, ADCY4, ADCY9, ADNP, ADORA2A, AGO2, ALCAM, AMFR, ARFGEF2, ASIC1, ATXN1L, AVP, BACE1, BDNF, BECN1, BGLAP, BMPR1A, BPTF, BRD1, C4B, CACNA1A, CACNA1C, CACNG3, CADM1,
CAMK2A, CAMK2N1, CASC3, CDC42, CHL1, CLCN2, CLSTN2, CLSTN3, CNGA3, CNNM1, CNR2, CNTNAP4, CPEB1, CPLX1, CPLX2, CRMP1, CTNND2, CTTN, CYBA, CYBB, DAB2IP, DBNL, DCP1A, DDN, DGKI,
DLG4, DMWD, DPYSL5, DRP2, DTNB, DVL1, EFNB2, EIF4A3, EIF4B, ELK1, ELOVL5, EPM2A, ERO1A, FAT3, FEZ1, FXR1, FZD3, FZD5, GABBR1, GABRA2, GABRA5, GABRB1, GABRG2, GAP43, GIT1,
GLRA1, GLRA3, GLRB, GLRX3, GLRX5, GNAI2, GNAO1, GNAZ, GNB3, GNG13, GNG3, GNRH1, GOPC, GPR37, GRIK2, GRIN2B, GRIP1, GRIPAP1, GRM1, GRM2, GUCY1B2, HNRNPAB, HNRNPU, IGF2BP1, IGSF9,
IL6ST, INPP5F, KCNC1, KCND2, KCND3, KCNH1, KCNIP1, KCNIP2, KCNJ2, KCNK1, KCNK9, KIF17, KIF21A, KIF21B, KIF2A, KIF5C, KLHL20, L1CAM, LAMP5, LGI1, LHFPL4, LMTK3, LRFN3, LRIT1, LRP8,
LUZP1, LYNX1, LYPD6, LZTS3, MAF1, MAP2K1, MAPK8IP1, MAST1, MAX, MINK1, MPDZ, MPP2, MTOR, MYO1D, N4BP3, NAP1L4, NAPA, NCF1, NCS1, NDFIP1, NECAB2, NECTIN1, NECTIN3, NEGR1, NEURL1,
NGDN, NPTN, NRDC, NRGN, NTRK1, NTSR1, NUMA1, NYX, OPHN1, OPN4, OPRK1, PALM, PALMD, PCDH8, PENK, PLK3, PLXDC1, PPFIA1, PPP2R1A, PRKAR2B, PRR7, PURA, RAB8A, RABGEF1, RAC1,
RAP1GAP, RARA, RBM8A, RCVRN, RHOA, ROGDI, RPTOR, RTN1, RTN4R, RTN4RL2, SAMD4A, SEMA4F, SFPQ, SGCE, SIGMAR1, SLC12A5, SLC17A8, SLC1A4, SLC30A1, SLC38A2, SNX14, SORCS2, SRSF10, STAU2, STX3,
SYNDIG1, SYT4, TACR1, TANC1, TAOK2, TBC1D24, TMEM108, TMEM151A, TP63, TPBG, TPGS1, TRIM3, TRPC5, TRPM5, TTLL7, TXNRD2, UBXN2A, UCN, UNC5C, URI1, WDR47, XRN1, ZDHHC5, ZNF385A

Genes annotated directly: is active in, IEA (6):
RGS7, SYN1, BMPR2, MDGA1, GNB5, MAPRE2

Genes annotated directly: located in, ISS; IEA (68):
ADCY8, AKAP5, AMIGO1, ARHGAP44, ARHGEF15, ATCAY, ATP7A, BNIP3, BSN, CAPN2, COBL, CPEB3, CPEB4, CPNE6, CPT1C, CYP46A1, DHX36, DIP2B, DRD2, DSCAM, ELAVL4, ELFN1, FARP1, FGF13, FMR1,
GPER1, GRIA4, HDAC6, IL1RAPL1, INPP5A, KCNB1, KCNC2, KCNK2, KIF3B, LRP2, LRP4, MAP2, MAPK8IP3, MME, MTMR2, NLGN3, NLGN4Y, NR1D1, NSMF, NTRK2, OPRM1, P2RY1, PAK1, PI4K2A, PLK2,
PRICKLE2, PRKCG, RAB17, RACK1, RBM3, RELN, RGS12, RGS14, RGS8, SEPTIN14, SEPTIN4, SLC18A2, SLC4A10, SRCIN1, SYAP1, SYT11, TMEM185A, TSC22D4

Genes annotated directly: is active in, IBA | located in, IEA (22):
- ABITRAM (actin binding transcription modulator)
- ADORA1 (adenosine A1 receptor)
- BRINP2 (BMP/retinoic acid inducible neural specific 2)
- BRINP3 (BMP/retinoic acid inducible neural specific 3)
- CALB2 (calbindin 2)
- CHRM1 (cholinergic receptor muscarinic 1)
- EPHA7 (EPH receptor A7)
- EPHB1 (EPH receptor B1)
- EPHB3 (EPH receptor B3)
- HAP1 (huntingtin associated protein 1)
- HCN1 (hyperpolarization activated cyclic nucleotide gated potassium channel 1)
- HTR1A (5-hydroxytryptamine receptor 1A)
- HTR2A (5-hydroxytryptamine receptor 2A)
- HTR5A (5-hydroxytryptamine receptor 5A)
- KLHL1 (kelch like family member 1)
- MAP6 (microtubule associated protein 6)
- NPFF (neuropeptide FF-amide peptide precursor)
- PRSS12 (serine protease 12)
- SPG11 (SPG11 vesicle trafficking associated, spatacsin)
- THY1 (Thy-1 cell surface antigen)
- TRAK1 (trafficking kinesin protein 1)
- TRAK2 (trafficking kinesin protein 2)

Genes annotated directly: is active in, IBA (49):
- CHRM2 (cholinergic receptor muscarinic 2)
- HTR1D (5-hydroxytryptamine receptor 1D)
- EPHA10 (EPH receptor A10)
- STRN4 (striatin 4)
- SORBS2 (sorbin and SH3 domain containing 2)
- SCGN (secretagogin, EF-hand calcium binding protein)
- DRD4 (dopamine receptor D4)
- HCN2 (hyperpolarization activated cyclic nucleotide gated potassium and sodium channel 2)
- HCN4 (hyperpolarization activated cyclic nucleotide gated potassium channel 4)
- EPHA3 (EPH receptor A3)
- CRHR2 (corticotropin releasing hormone receptor 2)
- BRINP1 (BMP/retinoic acid inducible neural specific 1)
- PHAF1 (phagophore assembly factor 1)
- STRN (striatin)
- COMT (catechol-O-methyltransferase)
- HRH1 (histamine receptor H1)
- CHRM4 (cholinergic receptor muscarinic 4)
- GSK3A (glycogen synthase kinase 3 alpha)
- HTR2B (5-hydroxytryptamine receptor 2B)
- KIF1A (kinesin family member 1A)
- HRH3 (histamine receptor H3)
- CHRM3 (cholinergic receptor muscarinic 3)
- ADORA3 (adenosine A3 receptor)
- CHRM5 (cholinergic receptor muscarinic 5)
- EPHA6 (EPH receptor A6)
- HTR1F (5-hydroxytryptamine receptor 1F)
- HCN3 (hyperpolarization activated cyclic nucleotide gated potassium channel 3)
- CNIH3 (cornichon family AMPA receptor auxiliary protein 3)
- HOMER3 (homer scaffold protein 3)
- HTR1B (5-hydroxytryptamine receptor 1B)
- SLC5A7 (solute carrier family 5 member 7)
- KIF1C (kinesin family member 1C)
- HTR7 (5-hydroxytryptamine receptor 7)
- HTR2C (5-hydroxytryptamine receptor 2C)
- HRH2 (histamine receptor H2)
- PPP1R9B (protein phosphatase 1 regulatory subunit 9B)
- HOMER1 (homer scaffold protein 1)
- HTR1E (5-hydroxytryptamine receptor 1E)
- EPHB6 (EPH receptor B6)
- HOMER2 (homer scaffold protein 2)
- SAMD14 (sterile alpha motif domain containing 14)
- EPHA8 (EPH receptor A8)
- HTR6 (5-hydroxytryptamine receptor 6)
- HTR4 (5-hydroxytryptamine receptor 4)
- PPP1R9A (protein phosphatase 1 regulatory subunit 9A)
- ZWINT (ZW10 interacting kinetochore protein)
- SMO (smoothened, frizzled class receptor)
- HRH4 (histamine receptor H4)
- KIF1B (kinesin family member 1B)

Genes annotated directly: is active in, IEA | located in, IEA (5):
ARC, CAPRIN1, GRM6, LRIT3, NLGN2

Genes annotated directly: located in, ISS (18):
ADCY2, ANK3, APOD, CCR2, CDK5, CDK5R1, CHRNA3, CHRNA4, CHRNA7, CRHBP, GRIK3, KIRREL3, KPNA1, MCRS1, PTK2B, SLC6A6, TENM2, ZFYVE27

Shown not to apply (1):
- APP : colocalizes with, IDA PMID:17251419

Complexes and other annotated entities (2):
- Amyloid-beta protein 40/42 oligomeric complex: located in, IGI with APP, UniProtKB:Q61391 (part of CA1 field of hippocampus; part of dentate gyrus of hippocampal formation) PMID:16636059
- Amyloid-beta protein 42 oligomeric complex: colocalizes with, IDA (part of hippocampal neuron; part of synapse) PMID:19188609; IDA (part of hippocampal neuron) PMID:24658113 | is active in, IDA PMID:24012003

Further genes annotated to more specific terms (143):
- ABHD12 (abhydrolase domain containing 12, lysophospholipase)
- ABHD13 (abhydrolase domain containing 13)
- ABHD17A (abhydrolase domain containing 17A, depalmitoylase)
- ABHD17B (abhydrolase domain containing 17B, depalmitoylase)
- ABHD17C (abhydrolase domain containing 17C, depalmitoylase)
- ABI2 (abl interactor 2)
- ABI3 (ABI family member 3)
- ABR (ABR activator of RhoGEF and GTPase)
- ACTN2 (actinin alpha 2)
- ANKS1B (ankyrin repeat and sterile alpha motif domain containing 1B)
- APBA1 (amyloid beta precursor protein binding family A member 1)
- APBA2 (amyloid beta precursor protein binding family A member 2)
- APBA3 (amyloid beta precursor protein binding family A member 3)
- ARF4 (ARF GTPase 4)
- ARHGAP32 (Rho GTPase activating protein 32)
- ARHGEF2 (Rho/Rac guanine nucleotide exchange factor 2)
- ASIC2 (acid sensing ion channel subunit 2)
- ATF4 (activating transcription factor 4)
- ATP1A2 (ATPase Na+/K+ transporting subunit alpha 2)
- ATP2B2 (ATPase plasma membrane Ca2+ transporting 2)
- ATP6AP2 (ATPase H+ transporting accessory protein 2)
- BAIAP2 (BAR/IMD domain containing adaptor protein 2)
- BCR (BCR activator of RhoGEF and GTPase)
- BLOC1S6 (biogenesis of lysosomal organelles complex 1 subunit 6)
- CACNG8 (calcium voltage-gated channel auxiliary subunit gamma 8)
- CD3E (CD3 epsilon subunit of T-cell receptor complex)
- CFL1 (cofilin 1)
- CLU (clusterin)
- CRYAB (crystallin alpha B)
- CTTNBP2 (cortactin binding protein 2)
- DAGLA (diacylglycerol lipase alpha)
- DIP2A (DIP2 acetate--CoA ligase A)
- DLG3 (discs large MAGUK scaffold protein 3)
- DNAJB1 (DnaJ heat shock protein family (Hsp40) member B1)
- DNM3 (dynamin 3)
- DOCK10 (dedicator of cytokinesis 10)
- DRD1 (dopamine receptor D1)
- DTNBP1 (dystrobrevin binding protein 1)
- EEF2K (eukaryotic elongation factor 2 kinase)
- FBXO2 (F-box protein 2)
- FCGR2B (Fc gamma receptor IIb)
- FLNA (filamin A)
- FLOT2 (flotillin 2)
- FRMPD4 (FERM and PDZ domain containing 4)
- GABRA1 (gamma-aminobutyric acid type A receptor subunit alpha1)
- GABRA3 (gamma-aminobutyric acid type A receptor subunit alpha3)
- GABRA4 (gamma-aminobutyric acid type A receptor subunit alpha4)
- GABRA6 (gamma-aminobutyric acid type A receptor subunit alpha6)
- GABRB2 (gamma-aminobutyric acid type A receptor subunit beta2)
- GABRB3 (gamma-aminobutyric acid type A receptor subunit beta3)
- GABRE (gamma-aminobutyric acid type A receptor subunit epsilon)
- GABRG1 (gamma-aminobutyric acid type A receptor subunit gamma1)
- GABRG3 (gamma-aminobutyric acid type A receptor subunit gamma3)
- GIGYF2 (GRB10 interacting GYF protein 2)
- GIPC1 (GIPC PDZ domain containing family member 1)
- GPM6A (glycoprotein M6A)
- GRIA3 (glutamate ionotropic receptor AMPA type subunit 3)
- GRID1 (glutamate ionotropic receptor delta type subunit 1)
- GRID2 (glutamate ionotropic receptor delta type subunit 2)
- GRIN2A (glutamate ionotropic receptor NMDA type subunit 2A)
- GRM3 (glutamate metabotropic receptor 3)
- HIP1R (huntingtin interacting protein 1 related)
- HPCA (hippocalcin)
- HSP90AA1 (heat shock protein 90 alpha family class A member 1)
- HSP90AB1 (heat shock protein 90 alpha family class B member 1)
- ICAM5 (intercellular adhesion molecule 5)
- IFT20 (intraflagellar transport 20)
- IFT52 (intraflagellar transport 52)
- IFT57 (intraflagellar transport 57)
- INPP5J (inositol polyphosphate-5-phosphatase J)
- IQSEC2 (IQ motif and Sec7 domain ArfGEF 2)
- ITGB1 (integrin subunit beta 1)
- ITPKA (inositol-trisphosphate 3-kinase A)
- ITSN1 (intersectin 1)
- JPH4 (junctophilin 4)
- KCNA4 (potassium voltage-gated channel subfamily A member 4)
- KCNC4 (potassium voltage-gated channel subfamily C member 4)
- KCND1 (potassium voltage-gated channel subfamily D member 1)
- KCNN2 (potassium calcium-activated channel subfamily N member 2)
- KIF5A (kinesin family member 5A)
- KIF5B (kinesin family member 5B)
- KIFAP3 (kinesin associated protein 3)
- KIFC2 (kinesin family member C2)
- KIRREL1 (kirre like nephrin family adhesion molecule 1)
- LAMA2 (laminin subunit alpha 2)
- LPAR1 (lysophosphatidic acid receptor 1)
- LRRC4C (leucine rich repeat containing 4C)
- LRRC7 (leucine rich repeat containing 7)
- LZTS1 (leucine zipper tumor suppressor 1)
- MAPK8 (mitogen-activated protein kinase 8)
- MT3 (metallothionein 3)
- MYH10 (myosin heavy chain 10)
- MYL7 (myosin light chain 7)
- NGFR (nerve growth factor receptor)
- NOS1 (nitric oxide synthase 1)
- NSF (N-ethylmaleimide sensitive factor, vesicle fusing ATPase)
- OPRD1 (opioid receptor delta 1)
- OSBP2 (oxysterol binding protein 2)
- P2RX6 (purinergic receptor P2X 6)
- PDLIM4 (PDZ and LIM domain 4)
- PPFIA2 (PPFI scaffold protein A2)
- PPP1CA (protein phosphatase 1 catalytic subunit alpha)
- PPP1CC (protein phosphatase 1 catalytic subunit gamma)
- PPP3CA (protein phosphatase 3 catalytic subunit alpha)
- PPP5C (protein phosphatase 5 catalytic subunit)
- PREX1 (phosphatidylinositol-3,4,5-trisphosphate dependent Rac exchange factor 1)
- PRRT2 (proline rich transmembrane protein 2)
- PSD (pleckstrin and Sec7 domain containing)
- PTCH1 (patched 1)
- PTCHD1 (patched domain containing 1)
- PTEN (phosphatase and tensin homolog)
- PTPRO (protein tyrosine phosphatase receptor type O)
- RAB3IP (RAB3A interacting protein)
- RGS7BP (regulator of G protein signaling 7 binding protein)
- RPH3A (rabphilin 3A)
- SEPTIN11 (septin 11)
- SEZ6 (seizure related 6 homolog)
- SHANK2 (SH3 and multiple ankyrin repeat domains 2)
- SHANK3 (SH3 and multiple ankyrin repeat domains 3)
- SHISA6 (shisa family member 6)
- SHISA7 (shisa family member 7)
- SHISA8 (shisa family member 8)
- SHISA9 (shisa family member 9)
- SIPA1L1 (signal induced proliferation associated 1 like 1)
- SLC9A5 (solute carrier family 9 member A5)
- SOD1 (superoxide dismutase 1)
- SRGAP2 (SLIT-ROBO Rho GTPase activating protein 2)
- SRGAP2B (SLIT-ROBO Rho GTPase activating protein 2B)
- SRGAP2C (SLIT-ROBO Rho GTPase activating protein 2C)
- STX4 (syntaxin 4)
- SYNGAP1 (synaptic Ras GTPase activating protein 1)
- SYNPO (synaptopodin)
- TACR3 (tachykinin receptor 3)
- TANC2 (tetratricopeptide repeat, ankyrin repeat and coiled-coil containing 2)
- TNN (tenascin N)
- TRPV1 (transient receptor potential cation channel subfamily V member 1)
- UHMK1 (U2AF homology motif kinase 1)
- WASF1 (WASP family member 1)
- YKT6 (YKT6 vesicular SNARE protein)
- ZC3H14 (zinc finger CCCH-type containing 14)
- ZDHHC12 (zDHHC palmitoyltransferase 12)
- ZMYND8 (zinc finger MYND-type containing 8)
- ZNF804A (zinc finger protein 804A)

Identifier: GO:0030425
Parent terms: is a neuron projection; part of dendritic tree
Child terms with annotated genes: dendrite membrane (46); dendrite cytoplasm (28); dendritic spine (177); dendritic shaft (42); dendrite terminus (16); dendritic branch (2); apical dendrite (19); basal dendrite (6); CA3 pyramidal cell dendrite (3); primary dendrite (2); distal dendrite (2); dendritic microtubule (3); dendritic filopodium (2); proximal dendrite (8)
